# regulation of establishment of endothelial barrier

Organism: Macaca mulatta
Source: Gene Ontology annotations
Aspect: biological process
Evidence codes: IEA electronic annotation

Any process that modulates the frequency, rate or extent of establishment of endothelial barrier.

Genes annotated directly: involved in, IEA (9):
TNF, TNFRSF1A, PLCB1, IL1B, IKBKB, ZDHHC21, ROCK1, ROCK2, VCL

Further genes annotated to more specific terms (8):
- S1PR2 (sphingosine-1-phosphate receptor 2)
- F11R (F11 receptor)
- S1PR3 (sphingosine-1-phosphate receptor 3)
- ADD1 (adducin 1)
- PROC (protein C, inactivator of coagulation factors Va and VIIIa)
- VEGFA (vascular endothelial growth factor A)
- CDH5 (cadherin 5)
- CDC45 (cell division cycle 45)

Identifier: GO:1903140
Parent terms: is a regulation of endothelial cell development
Regulates: regulates establishment of endothelial barrier
Child terms with annotated genes: negative regulation of establishment of endothelial barrier (2); positive regulation of establishment of endothelial barrier (6)
